Organism: Homo sapiens
Source: Enrichr library Descartes Cell Types and Tissue 2021
Set type: marker genes of a cell type
Resource: https://descartes.brotmanbaty.org/bbi/human-gene-expression-during-development/

Genes (53):
MFSD2A, DUOXA2, RGS2, GPT, UPK2, FLNB-AS1, MINAR2, CLDN6, LRRIQ3, GTF2IRD1P1, TRIM45, RBP5, LAMTOR5-AS1, RPL39P5, PITRM1-AS1, DBP, PRG2, NT5C1B, RPS2P7, RPL35P5, DBIL5P, COX17P1, MS4A3, HMGB1P41, GTF2IP1,
PDE6G, CERKL, FAM209A, CA1, RNU2-22P, CCNB3, MEP1B, IL5RA, DAND5, PPP1R13B-DT, GLIS1, RNU7-57P, WFIKKN2, INE1, SLC6A7, SNORD109A, ZSCAN16, S100A1, IRGM, LINC00407, Y RNA, CCDC63, RPS3AP49, ZC2HC1C, CLC,
C9, KNG1, TNMD

Gene list: CLC IL5RA positive cells in Heart
